heart rudiment development
Danio rerio, Gene Ontology annotations

The progression of the heart rudiment over time, from its initial formation to the mature structure. The heart rudiment is a cone-like structure that is formed when myocardial progenitor cells of the heart field fuse at the midline. The heart rudiment is the first structure of the heart tube.

Identifier: GO:0003313
Synonyms: heart cone development
Parent terms: is a epithelium development; part of embryonic heart tube development
Child terms with annotated genes: heart rudiment morphogenesis (8)
Aspect: biological process
Evidence codes: IMP mutant phenotype

Genes annotated directly (3):
- eif3ba (eukaryotic translation initiation factor 3, subunit Ba): acts upstream of or within, IMP PMID:23791820
- ogg1 (8-oxoguanine DNA glycosylase): acts upstream of or within, IMP PMID:23892003
- tbx20 (T-box transcription factor 20): acts upstream of or within, IMP PMID:27940156

Further genes annotated to more specific terms (8):
dnaaf1 ednrab fn1a grk3 pdgfra s1pr2 spns2 vegfaa
